Set: Carnitine
Organism: Homo sapiens
Source: Harmonizome dataset CTD Gene-Chemical Interactions
Set type: chemical
Association: gene-chemical associations by manual literature curation
Measurement: association by literature curation
Link: http://ctdbase.org/detail.go?type=chem&acc=D002331

Genes (16):
- BBOX1 (gamma-butyrobetaine hydroxylase 1)
- BCL2L1 (BCL2 like 1)
- CASP3 (caspase 3)
- CAT (catalase)
- CPT1A (carnitine palmitoyltransferase 1A)
- CPT2 (carnitine palmitoyltransferase 2)
- CYP2E1 (cytochrome P450 family 2 subfamily E member 1)
- HRK (harakiri, BCL2 interacting protein)
- HSPA2 (heat shock protein family A (Hsp70) member 2)
- MPO (myeloperoxidase)
- PPARA (peroxisome proliferator activated receptor alpha)
- PTGIS (prostaglandin I2 synthase)
- SLC22A5 (solute carrier family 22 member 5)
- SLC22A8 (solute carrier family 22 member 8)
- SLC25A20 (solute carrier family 25 member 20)
- TNF (tumor necrosis factor)
